abnormal circulating interferon level
Mus musculus (genes given as human orthologs), Harmonizome dataset MPO Gene-Phenotype Associations

anomaly in the amount in the blood of proteins secreted by vertebrate cells in response to a wide variety of inducers; they confer resistance against many different viruses, inhibit proliferation of normal and malignant cells, impede multiplication of intracellular parasites, enhance macrophage and granulocyte phagocytosis, augment natural killer cell activity, and show several other immunomodulatory functions (Mammalian Phenotype Ontology, MP_0008548)

Link: http://www.informatics.jax.org/searches/Phat.cgi?id=MP:0008548
Set type: phenotype
Association: gene-phenotype associations from phenotyping studies of knockout mice
Measurement: association by various assays depending on phenotype

Genes (74):
IL2, IFNGR1, TP53, RAMP1, FOXP3, SIRT3, MTA2, IL18, PACSIN1, NFIL3, IL4R, GPR183, USP18, STING1, TICAM1, CXCL16, TLR7, LTA, PELI1, FLT3, TRPM2, CAV1, ATF2, ADAR, UNC93B1,
CGAS, MAVS, DHX58, PCSK1, ICOS, CD28, BCL2L12, CCL13, MAP3K14, CD19, IL12A, PILRB, SAMSN1, IL12RB1, MMP9, IL27RA, IRAK4, STX11, RHBDD3, OASL, GIMAP1-GIMAP5, VAV1, CD44, IL12B, STAT4,
RSAD2, IL10, MST1R, IFNB1, SOCS2, PTPN6, IRF3, IRF1, MUC5AC, CCR1, TNF, TNFRSF10A, GNAI2, RIOX2, PRF1, STAT1, IL10RA, LYN, SOCS1, LGALS3BP, RAB27A, USP21, NOD2, DUSP1
